# EOL1

Organism: Homo sapiens
Source: Harmonizome dataset CCLE Cell Line Gene Expression Profiles
Set type: cell line
Association: gene-cell line associations by differential expression of gene across cell lines
Measurement: gene expression by microarray

Human eosinophilic leukaemia cell line. (BRENDA Tissue and Enzyme Source Ontology, BTO_0002405)

High expression (604):
CCR6, TIFAB, TRAPPC11, GUCY2F, MTO1, PTAFR, GGT5, LOC100506882, BAZ2B, EEF1A1, OPN3, FRY, MS4A6A, BTBD7, HSH2D, TAS2R5, COL24A1, DCANP1, ITGAL, LAIR1, PLAC8L1, CD300LF, CD180, RAB8A, HSD17B11,
NOD1, CTDP1, CFAP97, CHML, HCK, EVI2B, IRF2BP2, ZSCAN9, DENND10P1, LRRC8C, SLC10A2, ZNF286A, TGM5, LRPAP1, GMIP, LRRC25, FLVCR2, ANP32A-IT1, ATP8B4, SPNS3, FAN1, ZNF491, TBC1D15, TLR2, SNX20,
RMND1, TEX12, PXK, SLC9B2, ELF2, MAN2A2, TRPV3, FES, ZNF276, CYSLTR1, PIM1, MAN2B1, RELT, DNAH1, CLASP2, ABCB10, LPAR6, RASSF2, R3HCC1, PIEZO2, CISH, ZNF516, BBS12, GAPT, CARD8,
UBQLN2, OSCAR, CLEC10A, GPR20, CD101, DCTN4, APEX1, FGL2, EPB41L3, LILRA1, LY86, RPS6KA1, LPAL2, ADPGK, SNAI3, NOD2, HOOK3, ZBTB33, SAMHD1, AHRR, ZNF766, RAB3D, MARCHF7, MFSD1, PRMT7,
CCR2, HMX2, NLRC4, CGAS, ABHD18, EIF3A, PELI3, PUM2, ZNF547, PDCD6IP, CIDEB, PPP1R27, ZNF671, CFD, FLT3, PDS5A, CNOT8, MFSD8, CNR2, FAM193A, NLRP3, ARHGAP4, CYTH4, RNASE6, MPEG1,
IKBKB, ZKSCAN4, LST1, IDUA, PLPPR3, IGSF6, SERPINI2, EIF3G, OPALIN, PM20D2, SLC15A2, UBE2B, VSIR, DENND1C, ZEB2, AGO4, TSPOAP1, LARP7, GOLGA8A, NLRP12, ATG16L2, MIR646HG, HNRNPA3P1, RPL22, PARVG,
PIK3R5, TOP1MT, PHKA2, MAN2C1, ANKRD28, ZFP36L2, GMFG, TRAK2, ST8SIA4, SPATA22, MDGA2, ARHGAP45, HAL, COX18, TRPC7, ABCC10, AP5B1, ZNF784, MYO1F, ATF6B, TYK2, CCDC197, LINC01963, EIF3E, FRAT1,
KLHL4, WDR64, MEF2D, RNF41, APOL4, AKAP8, KRI1, ADGRL3, RNASE2CP, DRC8, HRH4, NXT2, ZNF546, SIRPB2, AIF1, GPR132, UBA52, ZNF333, PNRC1, RXRB, FAM78A, ISL2, APAF1, PRP4K, FNBP4,
ABCE1, ST3GAL3, TENT5D, TNFSF13B, SEC63, TRPM4, PDE3B, MAN1A1, LAMP5, NOP14, CCDC170, TYROBP, AK2, AFG2A, JAML, HYMAI, KAT6B, ADAT2, ECPAS, NUP54, JUND, EEF2, TRIM27, PCNX1, IGFLR1,
TAS2R4, GNPTAB, VAV1, DEPDC5, MYO18B, SYNCRIP, ASPNAT, TAS2R41, UTP6, FRY-AS1, INTS10, AOAH, LILRB4, RNF144A, ARHGEF18, MCM9, MATK, RNF166, TAOK3, TEC, TARBP1, LARS1, TBC1D2B, LOC100507520, L3MBTL3,
C19orf73, SEPSECS, RNF130, SNHG6, CLASRP, ARID3A, SMARCAD1, IGLV9-49, ZMYM6, ATG4C, THAP1, CCNI, SCARNA2, NAA38, C3orf62, USP48, RPL31, P2RY2, DOK2, PGLS, HLX, N4BP2, ZSCAN12, GPR27, FAM13A-AS1,
HNRNPU, PRMT2IP, TBP, PCF11, CCL23, MLLT1, ZNF317, COMMD8, MED23, RPL3, KIAA1586, CXorf58, FCAMR, LOC51145, KLHL8, RANBP9, ZNF497, TRIM65, CPSF6, LPAR4, PIGY, GPR85, ZNF430, C1orf162, ADGRE2,
VN1R1, PPP3CB, RBM3, TCP1, ALDH16A1, NKG7, IL2RA, CNBP, NFKBID, S100A12, NAAA, HERC3, ERMARD, ZNF224, TLR1, SRP72, FGF10, VSIG4, FAM184B, SHOX2, GIT2, EVI2A, TJAP1, ABHD15, COX19,
RASGRP4, MGRN1, RSL24D1, DPEP2, DENND3, CEP70, KCNN2, SERPINB8, RNF8, PDK1, SNHG32, ZNF788P, RIOK2, NKD2, STEAP4, LRIT1, TIPE2, KCNK17, OAZ1, GDI2, FMNL1, UPK3A, CYLD, ZBTB48, FTCDNL1,
CSN1S1, IL3RA, CCDC159, TBC1D14, GRSF1, SH3BP2, PAN3-AS1, ZNF230, ENPP2, PDCD2, CNTRL, ZC3H10, VAMP8, ZDHHC14, CNTN4, MACROH2A1, PAN3, PPIP5K2, ZNF266, ANAPC4, COL23A1, CD33, CLEC12A, PRTN3, CORO1A,
STK26, TMA16, NCF4, CLEC11A, JPH1, ADGRG5, KIAA0930, HLA-DRA, PRKY, RPS11, UBE2D3, ABRAXAS1, MYO1G, FNTA, LOC100287015, C8orf44, METTL14, CARF, MOB3A, MANBA, SPP2, EMB, MIR155HG, RC3H1, KDM2B,
TBXAS1, IFNK, DIS3L, RNASE3, MPO, AZU1, ANKRD27, SRSF6, N4BP2L2, PLD4, PDP2, GNA15, SF3A2, BCLAF1, DNMT1, ARHGAP11A, PKD2L2, LOC100505564, TRIM13, ATP6V1B2, VPS36, CYB5R4, PTPN6, C6orf62, ZNF566,
VN1R2, IMPDH2, ZNF592, TENT2, GAK, ATXN8OS, PTP4A3, PGPEP1, UTP23, SPIDR, ZNF700, MAP10, CNPY3, RAB37, ERI2, PROK2, PLAC8, ANKRD17, SPIN4, EIF2S3, CSF1R, LOC286367, OSGEP, HCST, RNASE2,
LOC145845, CHCT1, ANKLE1, HPD, NDST2, ZBTB3, GIGYF2, LGALS9, EML3, FLACC1, WAS, ARRB1, WDR49, TRPM2, C11orf21, NRROS, LENG8, CUL3, SELL, CLK4, MS4A4A, SLITRK4, RAB33B, PAPLN, METAP1,
FEM1A, SPI1, ZNF563, PHAF1, ZUP1, BLOC1S4, IKZF4, NUCB2, MICAL1, TAS2R10, KATNBL1, DOCK2, TUBE1, NOXRED1, CACNA2D4, LOC100507642, LOC100506526, ARID4A, NAT10, CRIPAK, POLR2B, BIN2, PKD1, ELP3, COMMD6,
CSF2RA, ZNF526, MYH3, GPBP1L1, AFF1, SYCP2L, RNF38, PDCD11, PTCD3, AKAP7, CCDC61, QTGAL, LAT2, DCPH1, BPI, HAUS4, CHRNB3, PDE9A, ZNF318, IRF8, PTPRO, ARL8B, LOC100128751, TFEC, UGP2,
RGS19, SENP6, IGSF10, NMT1, TAS2R50, FCER2, APOL6, TOMM70, SHPRH, PSTPIP2, NELFA, RACK1, PTK2B, NKAPD1, SEC31B, ATM, CRAMP1, CXCR2, FPGS, LOC155060, BPESC1, GRK2, PPP6R1, SRSF3, ERP29,
ANKMY1, SNHG29, N4BP2L1, STAR, HSPA8, LRRC8D, CEBPA, NME8, WNT6, NXF3, MAP3K7, SMIM3, FBXL20, PHF10, TASL, OSM, PDE7A, CALCOCO2, TLR8, PPP1R18, CPD, PRAM1, POU1F1, PIK3CD, ZNF292,
EIF4E, NSMAF, DRD3, TRIM22, CCDC146, PIWIL4, NME9, OLIG2, SLC7A6, MS4A14, SLC45A4, HCLS1, IGF2BP2-AS1, IRAK3, ADAM1A, PLCB2, UBE2W, CEP57, SPO11, BTF3P11, LOC284837, CSF3R, SAMSN1, GPR183, ZBTB49,
MRFAP1L1, PREX1, EDEM1, FCHO1

Low expression (167):
SEC61B, COL13A1, COA1, CDR2, LRRC42, TMEM263, NAA35, PECR, C2CD4C, KLF10, PTGR2, DYNLT2B, TUBB2A, CD2AP, LINC00467, FNBP1L, SRD5A1, MTMR9LP, CAST, UBQLN1, SPATS2, MRPL50, SIPA1L1, ISCA1, TRIB1,
DBNDD1, ZNF662, STK17B, ARPC1A, NMT2, PFN4, NTNG1, TNNC2, ALG2, LCLAT1, SYP, HSPG2, ZNF208, REEP5, TMEM184B, CFTR, TTC8, MSANTD3, GUK1, ID3, ADCY8, GLTP, MREG, SDK2, LINC00307,
ZNF721, PCGF2, PGM1, MORC4, TRAF3IP2, MANF, MTX3, TSPAN10, PDHA2, SFRP5, PDZD11, SLC31A1, TRAF4, SNTB2, LOC146513, TSC22D1, CARMIL1, ABCA17P, PLAC9, IGHV3-73, AIG1, C1S, MAGEB6, RRAS2, CTSL,
ARHGAP5, PHGR1, COG1, GOT1, OPTN, SLC39A1, LRRC1, RTKN, SDC3, PTPN1, KIFC3, TP53BP1, TOM1L1, MTA3, EXT1, SMAD1, SPR, ELOVL6, MAGI3, PHKG1, CDC14B, FCHO2, SPRED1, CCR10, CPNE7,
NEDD4L, PDGFB, MID1, AK7, FLOT1, AADAT, BAD, AGBL5, EHD4, ID1, PXN, CFAP96, COMTD1, CETN2, FAM229B, HDC, SPTLC1, GOLGA2, GFPT1, RGMB, DIPK1A, TAFA1, USP27X, ZNF827, PSMA7,
INVS, TRAF5, CKS2, KLHL27, PRKCZ, DDR1, RHOC, CLIP4, KCNH2, DAD1, GPAM, LOC645321, PER3, FRMD6-AS1, ALDH9A1, LGMN, USP53, SLC41A1, MTCL1, LRTOMT, NPTXR, ABI2, PARD3, SMIM11, CD59,
TMCO1, FMNL2, ZEB1-AS1, REEP2, SLC4A7, FIP1L1, CLIC3, ST6GALNAC5, SGPP1, PPIC, DHRS1, CACNB3, MEAK7, AOPEP, MRPL49, C1orf198, IGLV6-57
